# Motor Cortex-cluster-PVALB+ SAMD13+ Layer 3 GABAergic Neuron

Organism: Homo sapiens
Source: Enrichr library Azimuth 2023
Set type: marker genes of a cell type
Resource: https://azimuth.hubmapconsortium.org/

Genes (9):
- EPHA3 (EPH receptor A3)
- HOMER3 (homer scaffold protein 3)
- PHACTR2 (phosphatase and actin regulator 2)
- POSTN (periostin)
- RNF144B (ring finger protein 144B)
- SAMD13 (sterile alpha motif domain containing 13)
- SULF1 (sulfatase 1)
- TAC1 (tachykinin precursor 1)
- TOX (thymocyte selection associated high mobility group box)
